Organism: Homo sapiens
Source: KEA3, KinomeScan library
Content: kinases bound by a drug in KINOMEscan assays

Kinases bound (9):
- AKT1 (AKT serine/threonine kinase 1)
- AKT2 (AKT serine/threonine kinase 2)
- AKT3 (AKT serine/threonine kinase 3)
- KGP2
- KPCE
- KPCL
- PAK5 (p21 (RAC1) activated kinase 5)
- PKNB
- PRKX (protein kinase cAMP-dependent X-linked catalytic subunit)

Set: GSK 690693
